# negative regulation of protein modification process (GO:0031400)

Organism: Danio rerio
Source: FishEnrichr library GO Biological Process 2018
Set type: genes annotated to a Gene Ontology biological process

Genes (10):
- ppp1r8b (protein phosphatase 1, regulatory subunit 8b)
- arpp19b (cAMP regulated phosphoprotein 19b)
- ensab (endosulfine alpha b)
- arpp19a (cAMP regulated phosphoprotein 19a)
- ensaa (endosulfine alpha a)
- camk2n2b (calcium/calmodulin dependent protein kinase II inhibitor 2b)
- ppp1r8a (protein phosphatase 1, regulatory subunit 8a)
- prkn (parkin RBR E3 ubiquitin protein ligase)
- ppp1r11 (protein phosphatase 1, regulatory (inhibitor) subunit 11)
- camk2n1a (calcium/calmodulin dependent protein kinase II inhibitor 1a)
